# InVitro_Bild06_298genes

Organism: Homo sapiens
Source: GeneSigDB
Tissue: In Vitro
Study organism: Human
Platform: affy_U133Plus2
Source paper: PMID 16273092, TableS1b1

Supplemental Table 1b. Genes that constitute pathway signatures. human E2F3

Genes (247):
ABCB10, ABCC10, ABCG2, ABHD15, AC012621.2, AC110814.1, AC123886.2, ADCY3, ADGRB2, AK4, AKR1B1, AKT1, ALDH5A1, ANKH, ANKRD18A, ANKRD18B, AP1S2, ARFGEF3, ARHGAP8, ATAD2, ATRNL1, B4GALT6, BCL2L11, BCOR, BRI3BP,
C6orf136, CAMK2N1, CAMKK2, CCND3, CCNE1, CCNE2, CCNO, CD83, CDC20B, CDK19, CDKN1C, CDKN2A, CDKN2C, CEBPA, CEP78, CHD7, CHML, CHST1, CHST2, CHST7, CIBAR1P1, CIZ1, CMPK2, CRELD2, CRY1,
CSPG5, CXXC5, DCK, DCLRE1B, DDAH1, DGKQ, DIS3L, DNAJC9, DONSON, DPY19L1, DTL, DVL3, DYM, E2F7, EEF1A2, EML6, ENO2, ENTPD1, EPB41L4A, EPB41L4B, EPHA2, EPHX4, EZH2, FAM171A1, FAM222A,
FANCA, FAXC, FBXO21, FEN1, FERMT1, FGF9, FGFR3, FOXQ1, FRAT1, FZD1, GCH1, GINS1, GKAP1, GLRB, GNAL, GNAS, GPR137B, GPR27, GSE1, HACE1, HECA, HELLS, HEY1, IL17RB, IL1B,
INHBB, INO80C, INSR, JPH1, KANK2, KCTD15, KCTD6, KDM2B, KDM4B, KHDRBS3, KISS1R, LIN7B, LRIG1, LRP4, LYPD6, MACIR, MANEAL, MBOAT1, MDN1, METTL21A, MFHAS1, MMP15, MRAS, MYB, NASP,
NAT9, NCKIPSD, NEFL, NEMF, NETO2, NFATC3, NHERF1, NIN, NIPA1, NOL4L, NR2F1, NUP155, PCNA, PCOLCE2, PDE8A, PEG10, PER1, PFKFB3, PHF10, PHF2, PHTF2, PIN1, PKN3, PLCL2, PLPP3,
PLXND1, POFUT4, POLE, POLE2, PRRG4, PSIP1, PTCH1, PTGS1, PUM3, PWP1, PXYLP1, RAB15, RAB26, RASEF, RAVER2, RBM25, RDH13, RECQL4, REEP1, RETREG1, RIPPLY3, RP1-239B22.1, RP13-672B3.2, RP5-862P8.2, RPA1,
RPS6, RRAGD, RTN4R, RUNX3, SAC3D1, SAMD1, SBK1, SCN8A, SCNN1A, SFMBT1, SH3BGR, SHANK3, SHROOM1, SIN3B, SIX5, SLC16A6, SLC25A12, SLC27A3, SLC30A4, SLC35G1, SMAD6, SMIM43, SNORA32, SNORA48, SNORD58C,
SNORD80, SOBP, SOX12, SREBF1, SRSF6, SRSF7, SSX2IP, STRA13, STXBP1, SYNM, TAF1D, TAF4, TBC1D9, TEAD4, TENT5A, TFDP1, TIAM1, TLCD1, TLCD3A, TM6SF1, TMEM106C, TMEM158, TMEM200B, TMEM214, TMEM43,
TMEM97, TMOD2, TNC, TNFAIP3, TPPP, TRIM3, TRIM7, TSHZ1, TSPAN5, UBE2QL1, UGT8, USPL1, WIPI2, WNT5A, ZBTB42, ZDHHC23, ZNF195, ZNF236, ZNF275, ZNF367, ZNF703, ZWINT
